Organism: Xenopus laevis
Source: Gene Ontology annotations
Aspect: biological process
Evidence codes: ISS sequence or structural similarity

Genes annotated directly (1):
- ykt6.L (YKT6 v-SNARE homolog L homeolog): acts upstream of or within, ISS

GO term: obsolete vesicle docking involved in exocytosis
OBSOLETE. The initial attachment of a vesicle membrane to a target membrane, mediated by proteins protruding from the membrane of the vesicle and the target membrane, that contributes to exocytosis.
Identifier: GO:0006904
